Organism: Homo sapiens
Source: Probes & Drugs

Targets (4):
- FLT3 (fms related receptor tyrosine kinase 3): biochemical pActivity 9.0
- MERTK (MER proto-oncogene, tyrosine kinase): biochemical pActivity 8.89
- TYRO3 (TYRO3 protein tyrosine kinase): biochemical pActivity 7.77
- AXL (AXL receptor tyrosine kinase): biochemical pActivity 7.82

Compound: MRX-2843
